Organism: Homo sapiens
Source: Harmonizome dataset DISEASES Text-mining Gene-Disease Association Evidence Scores
Set type: disease
Association: gene-disease associations from automated text-mining of biomedical literature
Measurement: association by text-mining

Genes (163):
RNASE3 EEIG1 CXCL8 CCL3 NPW TLR4 CD4 CAV2 IFNA5 CD79A ZNF83 IL4 ZNF17 MS4A2 IL9 TLR10 RNASE2 PI3 WASHC2C CXCL10 CRP BET1 TNF ICAM1 IFNL2
DHPS IMPACT MAVS IFI27 OR4F29 CCL2 STMN3 IFNG TLR1 IL4R EDC3 TLR6 IFIT1 CCL5 RASSF6 RIGI SFTPA1 IFNL1 ADA2 PDE4C ETFA IRF7 IFNA13 CLNK TLR3
OPRD1 TLR2 MPO STAT1 CXCL11 BDKRB1 CXCR2 IL6 IL10 TLR7 USF2 CLCA1 CLC RNF19B POU2F1 IL13 STAT2 TAC1 KRTAP1-3 KRTAP1-1 SELL CX3CR1 ICOS NEUROD1 PER1
ARR3 BATF2 CCL8 IRF1 ITGAM GZMB TIMP1 BIN2 ABCE1 MX1 SFTPB SLC25A18 NR3C1 IL5 ELOC MACF1 ARG1 SFTPA2 ELANE ATP1A3 CUL2 AVP PHF1 CXCL9 NFKBIA
TGFB1 IFNA1 CCR7 IL17C ALYREF SFTPC HSPD1 HRC PGM3 PRF1 PLCG2 NMS TLR5 CMKLR1 CCR5 IRF3 HBA2 TMEFF2 SIX6 CXCR3 MUC5B ACAP3 MUC1 IL17A IL1B
G6PC3 VDR IL33R SDCBP CSF2 CAV1 CXCL3 IL18 ALB PDE4B IL2 CCL11 TACR1 FANCB CARD17P IRF2 TNFRSF25 PPP1R14A IFNL3 CD40LG NFKBIB ISG20 IL1A B4GALNT2 CIITA
PDE4A GRHL1 HHAT MX2 PYCR1 IFIH1 PPARGC1B MMP9 GAA PLOD1 GRK2 FPR1 LTF

Set: bronchiolitis
A lung disease that is an inflammation of the bronchioles, the smallest air passages of the lungs. It is caused by viruses and bacteria. The disease has_symptom cough, has_symptom wheezing, has_symptom shortness of breath, has_symptom fever, has_symptom nasal flaring in infants and has_symptom bluish skin due to lack of oxygen. (Human Disease Ontology, DOID_2942)
